HYDROXYCHLOROQUINE SULFATE
Homo sapiens, DSigDB

Evidence: text mining of abstracts

Genes named with it (19):
- ACR (acrosin): PMID 21623000, 21887490, 21794790, 21773714, 24113730, 24026674
- ASPA (aspartoacylase): PMID 21325076, 24305049, 23446737, 22879389, 21810913
- BTG3 (BTG anti-proliferation factor 3): PMID 24677981, 21243497, 24126429, 19898847, 24192007, 20418989
- CD4 (CD4 molecule): PMID 22571555, 21576701, 22820788, 22458263, 21092132
- IFNA1 (interferon alpha 1): PMID 21576701, 24211843, 24928945, 20112391, 21799742
- IL10 (interleukin 10): PMID 24286662, 24517064, 24987977, 24987977, 24987977
- IL27 (interleukin 27): PMID 24313261, 24313261, 23388327, 23778483, 23778483, 24635166
- IL4 (interleukin 4): PMID 21669298, 23388327, 24517064, 23975134, 23975134
- IL6 (interleukin 6): PMID 22391952, 21576701, 20434119, 24325143, 23778483, 23778483
- INS (insulin): PMID 22675089, 22676348, 23554041, 24448858, 20436082, 21640055
- MTX1 (metaxin 1): PMID 23497111, 21794790, 21044434, 24677947, 23997576, 24231065
- NELFCD (negative elongation factor complex member C/D): PMID 23668020, 24313261, 21669298, 21598496, 24517064, 23975134
- NUP62 (nucleoporin 62): PMID 24991836, 22558391, 23681079, 23446737, 22241682, 21148553
- PLCB4 (phospholipase C beta 4): PMID 23684701, 23503894, 24419751, 22832822, 23984162, 23548825
- RHO (rhodopsin): PMID 22159170, 23887202, 23685488, 21220626, 20535788, 19373270
- SP5 (Sp5 transcription factor): PMID 23137777, 23775869, 20403820, 23719253, 23719253, 23443156
- SSB (small RNA binding exonuclease protection factor La): PMID 23333492, 20447951, 21598496, 22112525, 23069957, 22235047
- TNF (tumor necrosis factor): PMID 23534242, 23176063, 24504818, 21441823, 22463799, 23668020
- TP53 (tumor protein p53): PMID 24875860, 24875860, 24305049, 24098639, 21148553, 23940455
